Gene set: phosphorylation (GO:0016310)
Species: Caenorhabditis elegans
Database: WormEnrichr library Coexpression Predicted GO Biological Process 2018
Set type: genes predicted for the term from their co-expression with genes already linked to it

Genes (197):
abts-3, acr-5, acr-6, acy-2, aex-3, amt-3, B0198.3, bug-1, C24A8.6, cab-1, cam-1, camt-1, cbp-1, ccb-1, cdka-1, ced-5, ceh-44, cfi-1, cha-1, che-12, che-3, ckk-1, ckr-2, clip-1, cls-3,
cnt-2, coh-1, cpna-5, daf-1, daf-19, daf-2, daf-3, daf-37, daf-4, daf-5, dgk-1, dkf-2, dop-2, dop-5, dop-6, dyf-2, dyn-1, eat-4, egl-10, egl-19, egl-2, egl-27, egl-4, egl-8, F10E7.9,
F21D12.3, F54C9.7, frm-1, frm-3, gar-2, gbb-1, gcy-23, gcy-8, glc-3, gpa-7, gpb-1, gpcp-1, grk-2, hda-4, hecd-1, hif-1, ida-1, jac-1, jnk-1, jph-1, K11H12.9, kpc-1, lad-2, let-526, let-765,
lgc-31, lgc-39, lgc-56, lin-14, lin-59, lrk-1, lrp-2, M03C11.1, madd-2, madd-4, magi-1, mapk-15, marc-5, mdt-15, mec-14, mec-4, mef-2, mgl-2, mgl-3, mml-1, mnk-1, mrck-1, mtm-3, nca-2, ncx-4,
nhl-2, nhr-6, npr-14, nsf-1, nurf-1, ogt-1, olrn-1, osm-1, osm-3, pac-1, par-1, pcf-11, pde-1, pde-2, pde-3, pde-4, pdfr-1, phkb-1, pkc-1, plc-1, plx-1, plx-2, ptl-1, ptp-3, qui-1,
rab-3, rabx-5, rbc-1, rbf-1, rga-6, rimb-1, rin-1, rpm-1, sax-7, scd-2, sdc-3, sea-2, ser-3, set-16, slo-1, sma-9, smk-1, snx-27, spc-1, ssl-1, sta-1, sulp-1, sur-2, syd-1, syg-1,
tag-180, tbc-17, tbc-8, ten-1, tftc-1, tol-1, tom-1, tpa-1, trk-1, trp-1, trp-2, tub-2, twk-39, tyra-3, ubc-17, unc-10, unc-103, unc-104, unc-13, unc-14, unc-16, unc-18, unc-2, unc-26, unc-31,
unc-33, unc-34, unc-36, unc-40, unc-41, unc-44, unc-49, unc-53, unc-7, unc-70, unc-73, unc-77, unc-79, unc-80, unc-9, vab-1, vps-50, wnk-1, zag-1, zfh-2, zfp-1, zoo-1
